# Metallopeptidase, catalytic domain

Organism: Homo sapiens
Source: Harmonizome dataset InterPro Predicted Protein Domain Annotations
Set type: protein domain
Association: protein-protein domain associations by sequence similarity to domain signatures
Measurement: association by computational motif search

Genes (80):
ADAMTS17, ADAMDEC1, MMP14, MMP16, ADAM32, MMP11, ADAMTS14, PHEX, ADAMTS18, MME, MMP23B, ADAM2, MMP2, MMP10, MMP1, TLL2, ADAM17, ADAMTS16, ADAM10, ADAMTS12, ADAMTS10, ADAM18, MMP9, ECE1, MMP3,
MMP15, ECEL1, MEP1B, ADAMTS20, ECE2, ADAMTS4, ADAM23, MMP26, MMP8, ADAMTS2, ADAMTS8, ADAM11, ASTL, ADAM15, ADAMTS19, MMEL1, MMP27, MMP13, PAPPA, ADAM8, AMZ2, MMP20, MEP1A, MMP24, MIPEP,
ADAMTS15, ADAM7, MMP12, BMP1, ADAM21, ADAM12, MMP17, ADAMTS7, ADAM30, ADAM33, MMP19, ADAM29, ADAM9, MMP7, TLL1, ADAMTS9, ADAM28, ADAM20, NLN, ADAMTS3, ADAMTS5, ADAMTS6, ADAM22, ADAMTS13, MMP25,
MMP21, MMP28, ADAMTS1, THOP1, ADAM19

Link: https://www.ebi.ac.uk/interpro/entry/IPR024079
